Gene set: CTBP2 H1-hESC hg19
Species: Homo sapiens
Database: Enrichr library ENCODE TF ChIP-seq 2015
Set type: target genes near binding peaks of a transcription factor in ChIP experiments
Resource: http://genome.ucsc.edu/ENCODE/downloads.html

Genes (2000):
HAUS2, ARL2-SNX15, MIR2110, LOC100287042, COL4A2, PFDN4, MAML3, ZNF644, FRY, ATP9B, NVL, CYP4V2, CDK5RAP1, CA11, NEIL2, UBN2, LOC200726, ZNF430, DNAJC10, PGGT1B, VEZT, LOC100505933, NOP14, CLTA, TLN1,
PPFIBP1, DPY19L1, RAD18, HLCS, RPPH1, FAM218A, CROT, SIGIRR, TRIP12, SLITRK4, LOC283481, PIK3R1, JPT1, MTFR1, RHOC, NEK5, FEM1B, FOXD3, NDUFAF6, MCM10, JADE2, NGF, OXGR1, DISP3, MRPL13,
ENTPD7, TEFM, ZNF32, TET1, RAB30, MRPS14, LOC404266, NIPSNAP2, FBP1, NMNAT1, TUBA1C, POU4F3, ZNF33B, EIF2B2, CLDN6, MRE11, UBR4, CD55, STK26, ZNF234, HNRNPDL, KLHL2, LOC283731, DDX18, MYORG,
FIBCD1, RPL39, MRTO4, CPT2, ULBP1, LOC283050, NADK, LIG4, IKZF3, CWH43, MTMR10, GXYLT1, JADE1, USPL1, RBL1, IFT74, MAPKAPK3, MT1H, CEP104, MPZL3, SPINT2, RMND1, SF3A1, CIBAR1-DT, TMPPE,
SLC6A1, CBLL1, NRP2, MAP3K8, PLCE1, FAM149B1, MON1B, TAF15, SNX18, FIGNL1, CHAF1A, INTS7, MYOCD, TTLL7, ZNF821, RPP40, TMEM88, RSU1, MIR219A2, GADD45G, FKBP14, ENO1-AS1, THYN1, ASXL1, CISD2,
IL1RAPL2, MCRIP2, ARSK, TSPAN5, NOAZFP, PARD3B, TMSB10, KDM2B, WASF2, C3orf52, SMC3, ISOC1, RPL39L, PRKAB2, TKT, SPAG6, SETD4, FUT9, ZFAND4, MXD1, NPTX2, TMEM106B, NT5C1A, DARS1, C2CD5,
RBM39, NFATC2, RAD51D, WDR7, FBXL8, PRDM14, CYB5D1, DOCK8, FGF5, EGFLAM, ARL6IP6, LOC648809, ZNF398, FTCDNL1, TBKBP1, GAS5, GAR1, ISL1, LOC100133957, ZNF670-ZNF695, PTPN21, INSYN1, PDZD9, PTPN14, HAP1,
WLS, PTGER2, PRKRA, PARP14, MIR1538, ACER2, TRAP1, OLMALINC, ZNF284, TMEM11, CGRRF1, ARHGEF19, CYP7B1, TCAIM, ZNF69, JAKMIP2, IRAG1-AS1, TACR3, LHX9, TENM4, FBXL15, PGCKA1, DCP1A, ATF2, HP1BP3,
C1QTNF6, SIX4, NCAPG2, OPA1, NDUFA6, CHN1, TPRKB, CFAP68, ARL15, HMSD, FBXO15, DFFB, DGKI, DIAPH3, TRHDE, TBCB, SCRN3, FAM117B, SLC7A2, MAP3K5, DPP3, ESPL1, ZSWIM7, SCLT1, SH3GL3,
MIR4754, OSBPL6, SLC16A5, DBP, CYB5R4, RAB32, ESYT2, RRP1, CEP57L1, ARHGAP20, HSPA13, ZNF764, TMEM222, CASC2, POFUT3, STX16-NPEPL1, SH3BGRL3, SNHG11, NIPAL4, CABCOCO1, NUP98, AJUBA, HS1BP3, LOC652276, ANKRD37,
COL23A1, ISLR2, GDNF, SERPINE1, HES6, SNX4, ING1, UBE2E2, APOLD1, TATDN3, NAA38, LRRC36, LOC643770, LRRN4, MAP2, NDNF, IDNK, KIAA1217, LSG1, SEZ6, CD276, ARL1, RSRC2, SNHG7, USP6NL,
SLC20A2, KIAA0319, UBL7, ACOT9, CRYBB2P1, LRRC8C, SAMD5, RNF141, TMED7, USP44, UBE2D4, FAR1, RSRP1, FNDC3A, MGARP, TP53INP1, KREMEN2, DR1, HOTTIP, IFIH1, SAT1, RAB27B, RRM1, ITFG2, LDHB,
ZFYVE9, SLC30A4, SIRT2, STRADB, WDR35, ZCCHC4, ALDH3A2, PPIB, SMG7-AS1, CFAP298, PAQR3, POLR3D, ABHD13, PPM1H, LRP6, PDE1B, SPRYD7, ITSN2, GART, TMEM63C, MTBP, THAP9, CSRP2, TBC1D23, VSTM2B,
MED19, AXL, THUMPD2, CLCF1, LHFPL6, MRPL34, ADAMTS1, ST6GALNAC2, LCORL, DYRK3, TRAPPC12, IRAK3, VSNL1, VTI1B, LPCAT3, PRPF31, COBLL1, PPIL6, CHAC1, DTWD1, ITGAV, TIAM1, LOC100505687, FBXL20, HOXD8,
TNFRSF10D, MOAP1, MRM1, HACD4, OTULIN, MRPL17, RBM24, RUNX1T1, SSBP1, GORAB, SNHG8, ENY2, ASF1B, E2F1, P3H4, MT1E, LOC100190940, CENPL, RAET1K, EDN1, TAB1, CDC26, LCN10, BLOC1S1, UBE2O,
COMMD6, MTARC2, GABRG3, STX16, SMPD1, UTP18, DLEU7, NKIRAS1, MEX3B, KCTD10, MMAA, CAPZA1, C21orf91, CDK19, KDM5B, SLC39A14, PEX39, MRPL11, TGS1, CNOT7, SLC25A40, CCDC110, GATAD1, MAP3K1, MBP,
NPR1, PKN3, USP10, ABHD2, RASSF5, LRBA, EMC9, AUP1, AQR, RFPL2, TTC33, ATXN1L, RUNDC3B, ZNF815P, KLRG2, KDM3A, CNTLN, PIK3R3, ELOVL6, ZNF774, ARFIP1, MAK16, TBX20, ADRB3, SCAF11,
PAK1, TRIM13, TBC1D9, CCDC88A, RICTOR, STYK1, PRKCQ, STAR, MOB3C, RIPK2, MACROH2A1, DANCR, FRAT1, OAF, SLC25A36, YIPF2, SREK1, NDUFB10, SECISBP2L, EPHX2, CCDC83, SLC35A5, CFL1P1, ESAM, PRKAG2,
XYLB, PEX13, LRRC1, TEN1, PLS1, SEPTIN2, SRSF1, TBX3, RPS19BP1, MEIS2, CSPP1, TUBA1A, NUF2, KIF2C, MRPL58, ADGRG6, ANP32B, PALS1, DGKE, EVA1C, PLPPR5, KANK1, MBOAT1, MLF2, TRIM56,
SEMA3F, COQ4, TBL3, AKAP9, SIRT1, GEM, ATP13A2, CD274, RTN4, MRPS7, GINS1, ACSS3, RAPGEF4, SMYD2, TRIM14, MTRFR, TMED7-TICAM2, FIBP, MSMO1, FAM111A, APOO, MAGI3, MRPL30, SELENOW, TMEM68,
BRINP1, HRK, HERC3, SRSF9, NIF3L1, IFI6, PKM, ZNF302, CIPC, DGKH, SEPTIN11, JRKL, PLPBP, NME6, UBE2J1, DCAF17, SPMIP4, CLYBL, LAMC2, MIR4634, PDCD11, CEP68, SYPL2, DRG2, PYROXD2,
CRPPA, CNPPD1, FBXW8, COPS7A, TNFRSF10B, RCAN3AS, PDE1C, MIR1258, FAM47E, WDR17, GCC2, KDM5C, HUS1, SKAP2, RNF43, NCKIPSD, TPM1, JOSD2, CCDC171, HAS3, PAM, AMOT, LOC728613, AP3S1, RARRES1,
LOC84931, RPN2, TOB2, LOC100288846, LINC00526, RALA, MN1, CALD1, ZNF292, SMC6, KIF5A, KATNAL1, MTMR9, ARRB1, FADS2, LETM1, STAT1, EPB41L2, CCDC122, ZFP64, R3HCC1, CHD8, SPTSSB, HYCC2, TANGO6,
ABCA5, OLFML3, MYO5A, GFM1, SNRPB2, PAPSS1, ATRIP, SCAMP1, CASZ1, GCLM, CAPRIN1, FLRT2, ADORA2A-AS1, SLX4IP, MED31, NUSAP1, UQCC6, RFX6, RC3H2, PRKCG, TPR, TMEM41A, SLC25A4, DNAH10, IFNAR1,
TGFBI, EEPD1, EMC1, DNAJA2, CXCL5, RALY, RNF121, TRUB2, PLEKHA6, PLLP, LRRC58, SDCBP, SLC33A1, AGO3, EIF5B, TM6SF1, KCTD3, ASPH, TMEM14C, MTCH2, COA1, APCDD1L, UBOX5, PCCA, C4orf33,
SPAG4, ZDHHC21, ZDHHC2, TSPAN15, GALNT11, TSKU, SLC66A1LP, INTS13, LOC648691, FYTTD1, KCTD18, AGK, OGA, C1orf87, TRAM1, HERC5, INTS15, MTF2, DZANK1, EARS2, GPR180, ZNF365, ESYT1, RETREG1, SNX10,
SEC24D, SLC25A16, PPP2R5B, PIPOX, NCOA3, CRB2, SLC30A2, CNTN5, MAGEF1, PLK1, ZNF783, GUK1, MRPL24, RAPGEF3, TMEM171, KLF3-AS1, NBEAL2, DIP2A, SEC24B, VSTM2A, TMX3, PRKCI, PDE3A, DPYD, ACSL3,
FIZ1, NAP1L5, SKIC3, JAM3, CDK6, ANKZF1, RGS7, MAP3K6, CALM1, ARHGAP31, FGFR1OP2, MELTF, PLEKHB1, DNA2, COX8A, ATG101, CTNNB1, LOC100507589, LOC401431, STXBP1, RGS10, GPR63, ZNF781, ZKSCAN8, COXFA4L2,
AMZ2P1, KCNG3, BCL2L2, ASH2L, VPS37D, PABPC4, LPP, AP5B1, FAM168A, SCNN1G, WDR55, MED23, SACK1B, HUNK, SPAST, TDRD7, DHRS12, NQO1, POLE4, LSAMP, ABHD17B, ACCS, KCTD19, ADGRL4, ITGA1,
U2AF1, CFL2, PPP1R9A, AAK1, RCL1, GASK1A, CXCL2, MMACHC, MEOX2, VPS13C, NET1, PTPRU, BTRC, ZNF276, TMTC2, COPS7B, PPM1E, CLVS2, FSTL1, ANKRD50, TNFRSF11B, ZNF384, GAP43, NAAA, ABRAXAS2,
FLJ32224, CLASP1, EIF1AD, C4orf46, PIGO, ZFAT, TLCD1, F2R, LOC646862, ABCB8, NUDT9, HS3ST3A1, F3, RGS9, TMEM69, FAM227B, LYPLA1, NELL1, MMP25, ANAPC2, SUGCT, FBXO43, TMBIM4, SLC8A2, HERC1,
PFAS, PDS5A, PIKFYVE, TBCCD1, EMC7, FASTKD5, RASSF8, GLRA3, MAML1, SNX14, SRP54, TMEM131L, SLC35F4, PRSS35, DEDD, ABCA17P, COMMD3-BMI1, PRKAA2, TRAPPC2B, CSNK1G1, IKBIP, ENOSF1, LNPK, ARHGAP24, GSTP1,
UCP1, JPH1, CCNJL, KLHL21, BCAT2, ZNF326, GRAMD1C, ATF7IP2, SNHG12, CNOT9, RPIA, METTL3, NID1, OCIAD2, LEMD2, PTGR3, TREX1, SKP2, C2orf42, RBBP4, EIF2AK4, ST8SIA4, CPNE5, MT1X, ZNF385D,
AHCYL2, ITGB3BP, LEPROTL1, NDUFS7, SRSF7, UBFD1, RBBP8, INTS12, LNP1, GFRA2, NUP85, PCDH8, ERBB3, DERA, SCG3, HOXC13, ZNF75A, MIR3175, FANCL, ZDHHC23, NMD3, YTHDF3, ARAP2, SLC12A9, GOLIM4,
ST7L, LRIG2, MYO3A, SOCS4, MRPS31, ARHGAP42, GPRIN3, SCLY, PDK1, ZFP30, RCE1, RNF216, ZNF136, VSIG10, ZBED10P, RPS7, VPS45, CCDC124, LHPP, GAA, LOC100505854, SLC26A10P, RPS6KB2, TUT7, FOXD2-AS1,
TIMMDC1, BIRC6, STX18, DPH7, RAD52, FAM131B, ZNF382, CTCF, VAPA, GRID1, DNAJB14, CLIC4, NPNT, CHMP2B, FICD, SPOPL, ACOX1, LOC254128, ALDH1L1, MLPH, MINAR1, MOXD1, IBTK, AMFR, CHI3L1,
ATP6V1D, FZD10, ZW10, ADAM23, ANTKMT, GGCT, ENO1, TMEFF2, IER3, ZMAT3, ABLIM3, LOC148189, TMEM185B, TNFAIP1, TERF2IP, PCMTD1, ARSI, MED30, MYL12B, LOC100130155, TAF1B, HCFC2, POLD4, TMEM135, GALNT13,
F2RL1, LOC100132356, FDFT1, RPS19, PSD3, ZNF843, PARP16, PRKAR2B, SH3BGR, PARP2, SNAPC3, SLC11A2, TOR4A, GNG5, DDX50, ITGB1BP1, VPS13A, SVIP, SH3TC2, SLC19A2, CYREN, MTARC1, LOC100630918, AFAP1L1, ING2,
ARL6IP4, MRPL16, BCAS4, COMMD8, DGCR8, PGD, CLTC, ST3GAL6, DMRT1, MDGA1, CCDC82, MIR219B, PARVA, COX7C, KRIT1, CRTAP, F13A1, SPSB2, STEAP4, NAGK, HNRNPR, SNORA50C, MLLT3, TTC9B, CA14,
SNCAIP, DOK5, NUP42, LOC730102, CISH, ENPP1, LOC645212, ZNF670, CHPF2, PLCB1, MPP2, GJB6, MIF4GD, PSMD6, NEDD1, RASGRF2, CYP2U1, TIGD4, MFN2, ZNF568, SLAIN2, DHCR7, DNAJC3, COMMD2, RAI1,
ZNF593, LEKR1, VPS4B, CPT1C, DCP1B, ANKRD31, VPS37A, B9D1, DMTF1, LOC100128071, WDR48, SYTL2, CRKL, CORO1C, TECPR1, BTAF1, ANO5, WDR31, STX6, MITD1, LOC100134713, B2M, PAG1, PARP9, BOK-AS1,
NRXN1, LINC00612, EIF2B1, NDUFS3, PARK7, TSC22D4, FANCG, OSBPL1A, FBXO22, GALNTL6, RIC8B, PSD2, FOXP4, ADRB2, PLSCR3, ANKRD13A, CTSC, SYK, RMRP, SCRT2, DSG2, ATP8A2, MAPK14, TRIM2, UBE2L6,
FAF1, PMAIP1, MDM4, PRTG, EMP2, TRIM37, PCNA-AS1, IGHMBP2, L3MBTL1, RAET1G, STAT2, BRCA2, DIS3L2, GPAA1, UNK, CHD9, IRF1, FAM171B, PAQR4, CLDN23, DCLRE1B, MFSD6, IPPK, IL6ST, CCDC136,
MISO1, PTER, USP15, OPRM1, NECAB1, CDK4, SCAP, RNF144B, NDRG1, PLPP6, LOC728739, THAP1, ATP10A, HPF1, SMAD6, NEK8, GTPBP10, GPRIN2, LDAH, RLF, L3MBTL3, DDX51, CAMK4, ELF3, RHEBL1,
ELMOD2, RTTN, FGGY, DDHD2, SPECC1, NFKB2, TOMM22, LYST, ARL2, DNAH11, CEP135, RIMKLB, ARK2N, RGS5, NR2F2, TEAD1, EMC10, LMBRD2, METTL5, TENT5A, THAP7-AS1, BBS12, PIERCE1, RUFY2, PRDX6,
TRNAU1AP, AMDHD1, VAT1L, DTL, LOC344967, EAF1, MAP1LC3B2, TCN2, ACLY, EPB41L4A-DT, ZDHHC8BP, ELAPOR1, ZNF138, TYW5, CAMKMT, DYNC2H1, CACNB4, EMX2OS, PTPRM, TCERG1, FCHO2, TMEM165, SYNJ2, PPFIBP2, LOXL2,
ZCCHC8, AANAT, TXNRD3, SPTAN1, ARHGAP29, AZIN1, ARHGAP10, CYP1B1, FLI1, YTHDF2, NEK2, VPS11, PRMT3, GPN3, FBXO42, SETDB2, SS18, LRRC57, DNAJC25, CEBPA, PLK3, STAMBPL1, CD2BP2, CDKL2, SERPINE2,
LYN, SLC5A7, PSMD9, DCPH1, PYM1, SLC25A32, PREP, DARS2, STARD4, MSANTD4, LOC728012, LINC01549, PPIH, GABPB1-IT1, C3orf80, TMEM243, SLC22A3, CTU2, NFXL1, WSCD2, CCDC102B, FBN1, PLCXD2, GNG3, CCDC77,
EXOSC9, RIN3, AP2A2, NFKB1, COG2, FOXN3, SNX16, SPAG17, DHX30, TSEN15, RASD1, TMTC3, LOC388906, AMIGO2, DXO, RSAD1, PRKAA1, B3GNT3, EFCAB7, SFTA3, CHIC2, RCSD1, UBC, DBF4, PROSER1,
UBE2D3, SCD, IDE, RCAN3, CALB2, CPLANE1, MGC45800, MSX1, SUPT20H, RBM17, BMP2K, TRIM67, SLITRK1, ZHX1-C8orf76, GANAB, TMEM121B, PARP1, ZNF829, SLC25A46, MFGE8, ANKIB1, TRA2A, EDNRA, SEC11A, SLC25A24,
COMMD3, SF3A3, MRPL44, PRKACB, LINC01547, LOC100499177, PPP1R7, MAT2A, DICER1, ARL2BP, FEN1, MYCN, TTLL6, MAGI2, SRCAP, TEN1-CDK3, MCTP1, PLAC9, XPO1, ADGRV1, NSUN7, CAPS2, KCNN2, FOXC2, TSSK3,
OLA1, ARG2, FOXP2, TMEM198, USP32, SNTB2, ZNF778, GNB4, COL4A1, PLA2G3, SLC35A3, LOC678655, ZC3H6, MAN2A1, SETD7, IGFBP7, MTCL1, TTC21B, CCDC13, MARCHF3, NOCT, BCL2L13, SLC4A2, PUM1, ANKRD30BL,
ACSF3, LCA5, GPR6, DSCC1, NIPAL1, BAG3, SLC20A1, E2F8, ERLEC1, ZC3H12C, RNF166, MRPS15, MYO9A, LOC100505549, CXXC4, RMDN3, ETFDH, GLOD4, C6orf89, CIAO2A, ZBED3, PES1, FLJ43390, NEMP2, SCN9A,
KICS2, NAALAD2, DNAJB11, GMFB, ULBP2, KIAA0040, CXXC5, NCK1, UBE2Q2P1, DNAJB5, NPTN, GNB2, ATP5MK, OTUD3, UBE4B, TIGD7, ANXA5, MIMS1, SQOR, OSBPL8, IGFBP6, SOX9, KDF1, EDEM1, PLAAT5,
WIF1, PTRH1, TRAK2, SFXN4, HMGCLL1, UFSP2, E2F7, FKBP4, TTLL11, LIN9, ANXA2R, SLC9A2, KBTBD4, NDUFAF5, LOC100130581, FANCI, RBBP9, RNF207, LOC285547, LOC100132111, FN1, TBC1D19, SMC4, RNF182, IRS4,
MIR4757, CFAP410, ZNF547, C12orf42, RB1, COXFA4, LOC100507266, SCN4B, DECR1, NUDT18, DNAAF10, RAD51, ENPP4, POLA1, TMEM132E, RGL1, LOC100507043, DCTPP1, EREG, MAPK1IP1L, DNAJC9, PBRM1, MMP14, TMEM185A, PRDM16-DT,
RAB11FIP2, ACTN1, FOSL2, HPS6, SV2B, ARL3, KAZALD1, STMN3, PIBF1, LBX1, RPS6KA6, TSLIG3A, MARCHF7, CPQ, EEF1AKMT3, IL1RAP, NFAT5, PANK2, PPT1, SAXO2, PATJ, RUBCNL, C18ORF21, COX20, LIN28A,
WDR6, PAFAH2, LOC100134229, CRYL1, MVK, STXBP5L, C3orf70, SMPD3, ST3GAL5, MIR4787, KCNG1, NPY4R, COMTD1, COL5A1, A1BG, UQCRC2, USO1, ING4, ZCCHC3, ZNF526, TPP2, NOLC1, RALGAPB, ZNF527, EEF1AKMT2,
TTC3, RESF1, SNAPIN, CCDC78, ZNF804B, CITED1, EPHB6, FOS, SSNA1, IRAK1BP1, MYO9B, TRIM44, MEGF11, GDAP1L1, TYMSOS, MBD5, KHDRBS3, TIFA, CZIB, CGGBP1, ECD, CD47, NATD1, CDKN2AIP, SP5,
MYCL, HDAC1, SH3RF1, HOXB3, RABAC1, BBS10, PTPN5, RASL11B, ZNF425, MRPS26, TP53BP2, ZNF224, INTS8, VAMP4, CMPK2, FMC1, PYGO2, AP5M1, CA13, MOB3A, COL11A1, FASTKD3, NME1-NME2, SCAMP5, PCK2,
RMST, EBPL, ATG9A, WDFY3, STAM2, NSL1, TIMM29, MAPT, GBA1, PAK2, NCDN, EEF1DP3, KIF9-AS1, PIGX, RPL34, NR3C2, TCEA1, CUZD1, BEND3, ZNF529, RAD50, SCFD2, FLJ44511, ZNF763, TRAPPC1,
GRIA2, TFPT, TRIM46, MRPL21, GALR2, ERCC6, VIRMA, UGP2, C17orf75, PRAME, LRRC49, IGFBP3, FBXO34, CEP290, TOMM20L, GTF2H5, STEAP2, ZNF160, KCNH8, LATS2, TXLNA, SDAD1, FRG1, TADA3, CLN5,
ZNF3, DNAJC25-GNG10, FGF14-IT1, CCDC175, SYNCRIP, STK4, KIAA1328, SOWAHD, MIR4741, PGAP2, WASL, SLC71A1, PPME1, CASP6, ZNF780A, SLC15A3, HEBP2, TUBGCP3, LOC100128788, CCDC63, MCIDAS, CIRSR, ZNF335, ATG12, CCDC97,
FBXO10, TRPA1, UNC5B, SLC25A12, SANBR, TRIP6, CACHD1, ATP11A, ENDOD1, LINC00466, TBC1D4, USP12, DZIP3, MTMR6, EPCIP-AS1, UNC80, SELENOM, ZNF878, MTRES1, KCNJ6, NME1, TRIM59, EIF4G2, TMEM164, ACVR1C,
JPX, ZBTB21, CS, FAXC, REEP1, ZNF846, SFT2D2, ZNF174, TCF12, MRM3, PRC1, SP3, EGFEM1P, MKRN2, HSPH1, LOC100289230, FAN1, CMC1, BTF3, METTL6, SCARB2, OGT, EPB41L5, SSTR2, AP4B1,
CCDC6, ING3, TNFRSF10A, MRPL39, PCGF1, PEX12, MOGAT1, CCDC28B, BCRP2, MIR155HG, PSIP1, MERTK, GALNT8, TMEM215, LOC100505648, PTGS2, CIAO1, LOC100506874, NHLRC3, CSGALNACT2, PEX5L, ATP1A2, SHOX2, CEBPD, THSD1P1,
BCL6, KDELR2, PCDH20, KIAA0586, ANKRD18DP, GNAI1, EML6, NFKBIB, DCBLD2, NKAIN3, TMEM181, SORCS2, EFL1, MIR320A, LOC100505678, POLK, PHF23, REXO4, PRRG4, EXTL3, TRIOBP, LOC440356, SERGEF, DONSON, SVIL,
SRXN1, COL25A1, C8orf82, UPK3B, AP5S1, FEZF1, ADCK1, PDZRN3, ANKRD63, BARX2, CNOT10, RBM5, LHX6, USP53, COLEC12, PAXBP1, KDM1A, FBXO48, ARNT2, DCBLD1, DKK1, DMRT3, LOC145783, MAP4K3, OIP5,
FLT3, LRRC8B, TGIF2, PCYOX1L, LOC440288, MANBA, PDLIM7, CLDND1, ATE1, TMEM117, ESR2, UNC79, DPP8, MET, PAFAH1B2, ZNHIT6, CLSPN, OLFML2B, TM7SF3, SOAT1, ZNF646, IL11RA, PLK2, SMIM14, BABAM2,
LOC100505826, PVT1, PRDM1, CERT1, ZNF180, ZNF282, CADPS, LETM2, WWP2, LUZP2, SH2D5, LOC100506714, LOC729013, CPEB3, LOC645513, CNTNAP2, BLOC1S1-RDH5, SLC25A19, ETV3, LZTS3, TWF2, C2CD4A, CEBPG, SYDE2, KLHL23,
MEGF9, SLC6A11, TMBIM1, PKHD1L1, SLC12A2, ELOC, FECH, PANX1, TTC27, GSTCD, CDC42, HACD2, DCK, ABCD3, ZNF496, ETF1, PRKCH, SNURF, CIBAR1, TSLIG3C, MT1JP, HABP4, EXOC5, FSD1L, FUS,
POLR1F, HMCES, ANLN, PPP1R1B, VPS9D1, PAN2, BTBD7, TSPAN31, MBD2, LIMA1, POP4, HMBOX1, RASGRP2, CLU, CCNG2, PIK3AP1, CPOX, DTWD2, RPS3A, DLD, MTX1, SECISBP2, GEMIN4, ANAPC10, TMEM131,
CIP2A, DPY19L4, MAP4K5, MKLN1, PPID, PPP4R3A, RASA1, AGAP2-AS1, PHLDA3, GALT, CHCHD4, TP53TG1, VPS13B, KCNF1, SVOP, CDT1, ACTR3, ARHGAP33, SYP, CBX8, KHDRBS2, ADCY5, C1QL2, LRCH4, RPS20,
DHRS4, CDH2, C4orf36, ZNF746, HSBP1L1, PSMG1, TMEM154, LAMTOR2, PDE4A, LOC339290, DOCK11, TRPM3, LIX1L, ZNF709, PRKN, MAP9, GSTA4, C1orf159, NHLRC2, CHST13, ATL3, SNORD104, DCAF10, ASCL1, MIR196B,
KHK, UBE3B, VPS26A, NTMT2, PPM1K, ARV1, CEND1, REL-DT, ULK4, SUGT1, MRPS18C, LBH, DRAM2, TMEM43, SNX7, CBX3, SLC4A4, MATCAP2, DHRS13, FLJ40852, ZNHIT2, FBXO4, LOC100132273, MIR4710, ENTPD4,
SPTSSA, TSPAN12, CRLF3, TTLL1, ARPC2, CLMP, UBN1, MIR760, BTBD10, ALKBH5, LOC100302401, CCDC163, SYNJ1, CDC27, C17orf100, APBB1, ATR, PRSS23, LOC100288428, TMEM127, PPIL3, IL15, FNTA, PCYT1A, SLC39A11,
SLC1A5, MTNR1A, TEP1, GRIA4, HELQ, DNMT3A, ANKRD49, CDCA7L, TTPA, TSC22D3, CPEB2, ANKRD17, SLC7A7, NDUFB3, FLYWCH1, ABHD5, KRCC1, MIPEP, LOC338758, ABLIM2, ATAD2, CLK1, ZNF800, HNRNPH1, SNHG29,
EIF4A2, PTCH1, NIT2, ENO4, RAB6B, CDCA7, NELFB, MGA, NOC4L, COTL1, UBQLN1, LOC100127983, CAVIN1, DDX59, ARFRP1, ANXA4, LOC401397, RGS7BP, PLCG2, UGDH, TMEM61, KCNK5, NDC1, LOC387723, GRPEL1,
EPS8, BCL2L2-PABPN1, PREPL, COQ8A, GGH, EMC2, HTR1B, MCM5, PTH2R, SCML2, PPP1R12B, MTHFD2L, CERS6, THRB, SLC35B2, GDF6, VDAC2, FAM162A, LOC100132774, APLF, TMEM64, FAM184B, RAX, CNOT2, ZNF620,
BAMBI, CMSS1, THSD7A, UCN, MTRR, AMOTL1, SGPP2, CTAGE7P, FAT4, SASS6, DENND1B, MED15, LOC645431, KARS1, URGCP, GDPD5, SMIM43, DEPDC1B, CCNA1, PDZRN4, ZNF367, C1orf220, DIAPH1, SERAC1, RUBCN
